Organism: Drosophila melanogaster
Source: FlyEnrichr library GO Biological Process GeneRIF
Set type: genes linked to the term through PubMed papers that mention both

Genes (18):
192347 249869 Cdk1 dpp Ets21C fu gcm hiw Myc p115 Pc Pi3K92E repo Rheb Tctp mTor ttk yki

Gene set: positive regulation of cell size (GO:0045793)
